# mRNA binding (GO:0003729)

Organism: Drosophila melanogaster
Source: FlyEnrichr library GO Molecular Function 2018
Set type: genes annotated to a Gene Ontology molecular function

Genes (139):
Hrb87F, TBPH, elav, x16, Caper, BicC, srl, CG34354, CG10948, cyp33, RpL13A, orb, Rbp1, bsf, barc, Dp1, ssx, Psi, CG6937, CG34334, CG2931, Sf3b6, hoip, Ref1, Sbp2,
ps, mof, CG17168, Ref2, lark, DENR, bam, sm, apt, Sxl, tho2, clu, CG12288, eRF1, Arc1, snRNP-U1-70K, CG42458, Isha, NiPp1, CG1316, Hrb27C, CG7879, Ythdc1, stau, CG14506,
pum, CG7903, eIF4H1, fne, bru1, tra2, CG3198, CG3335, RpS14a, eIF4G2, RpL35, bru2, nonA, HnRNP-K, swm, SC35, CG7706, CG14628, eIF3g2, Rbp4, thoc5, CG6961, Sf3b1, P32, mRpS7,
Syp, CG4806, Cpsf160, egl, RpS26, CG9705, SLIRP1, Srp54, rin, CG7564, mRpS11, Saf-B, Unr, Pabp2, CG3294, vas, D, mRpL13, Rb97D, Upf3, Pcf11, U2af50, RpS14b, Pof, B52,
Rbp9, Rbp1-like, Rsf1, DCP1, CG31368, CG11726, CG5808, bru3, RnpS1, U2af38, mod, nonA-l, CG7907, Slbp, yps, SF2, vig, Rm62, Pur-alpha, Rbfox1, CG14414, ytr, Irp-1A, bcd, how,
osk, CG14641, swa, Cbp20, Su(var)205, CG4612, eIF3g1, Hrb98DE, SLIRP2, maca, eIF4G1, eIF4H2, glo, brat
